cellular response to starvation
Candida tropicalis MYA-3404, Gene Ontology annotations

Any process that results in a change in state or activity of a cell (in terms of movement, secretion, enzyme production, gene expression, etc.) as a result of deprivation of nourishment.

Identifier: GO:0009267
Parent terms: is a cellular response to nutrient levels; is a cellular response to stress; is a response to starvation
Child terms with annotated genes: cellular response to nitrogen starvation (8); cellular response to iron ion starvation (4); cellular response to phosphate starvation (1); cellular response to amino acid starvation (2); cellular response to glucose starvation (8)
Aspect: biological process
Evidence codes: IEA electronic annotation

Genes annotated directly: acts upstream of or within, IEA (183):
ADR1, AFT2, ALO1, APM1, ARC40, ARP2, ASC1, ASH1, BCY1, BIG1, BNA4, BNI1, BNI4, BRE1, BRG1, CAS4, CAT1, CBK1, CCT8, CDC19, CDC39, CDC5, CDS1, CEK1, CEK2,
CHO1, CHT2, CLA4, CMP1, CPH1, CPP1, CRZ1, CSC25, CSI2, CSR1, CST20, CTRG_00600, CTRG_01371, CTRG_01783, CTRG_02408, CTRG_02518, CTRG_02554, CTRG_02770, CTRG_03079, CTRG_03139, CTRG_03141, CTRG_03152, CTRG_03204, CTRG_03278, CTRG_03885,
CTRG_04074, CTRG_04096, CTRG_04767, CTRG_05102, CTRG_05175, CTRG_05438, CTRG_05447, CTRG_05586, CTRG_05905, CYR1, CZF1, DAC1, DCK1, DCK2, DDR48, DIP2, ECM25, ECM29, ECM4, EDC3, ERG1, ERG13, ERG5, ESC4, ESS1,
FAB1, FCR1, FCY2, FGR10, FGR12, FGR15, FGR16, FGR2, FGR23, FGR27, FGR29, FGR3, FGR32, FGR34, FGR39, FGR41, FGR47, GCN4, GIR2, GLN3, GOA1, GPA2, GPI7, GPR1, GUP1,
HDA1, HEX3, HGT12, HST7, HYM1, IAH1, IPT1, IRS4, KAR3, KEM1, KIC1, KIP4, KRE5, MAL2, MEP2, MHP1, MNN2, MOB2, MRP2, MYO5, NDH51, NOC2, NRG1, OCH1, OLE1,
PDE2, PEP7, PEP8, PES1, PGA26, PHHB, PIN4, PLD1, PMT1, PMT6, POB3, POP2, PSD1, PTC8, RAS2, RAV2, RCK2, RDI1, RFG1, RHB1, RIM9, RNR1, RPL16A, RSR1, SCH9,
SET3, SHA3, SHE3, SIN3, SKN7, SMC5, SNF4, SNF5, SNQ2, SNT1, SOG2, SPT5, SPT6, SSK1, STE13, STE23, TFG1, TOP2, TPI1, TPK2, TPS2, TSC2, UBR1, UME6, VID27,
VMA7, VPS34, VPS41, VPS52, VRP1, WAL1, YTM1, ZCF11

Further genes annotated to more specific terms (19):
RIM101, AHR1, FET33, ATG1, PHO4, CTRG_04475, CDC14, GAL10, CTRG_00217, HSL1, SUR7, MP65, GTR1, SEF1, FTR1, CTRG_00809, DSE1, GCN2, MBF1
